Gene set: PMC9685809-DataSheet 2.pdf-8-AXL AXL
Species: Homo sapiens
Database: Enrichr library Rummagene kinases
Study: PMC9685809
Set type: gene sets mined from supplementary tables of open-access papers
Resource: https://rummagene.com/

Genes (44):
- TPMT (thiopurine S-methyltransferase)
- CYP2A13 (cytochrome P450 family 2 subfamily A member 13)
- FGFR4 (fibroblast growth factor receptor 4)
- GRM8 (glutamate metabotropic receptor 8)
- AXL (AXL receptor tyrosine kinase)
- ABCB1 (ATP binding cassette subfamily B member 1)
- ATR (ATR checkpoint kinase)
- MTOR (mechanistic target of rapamycin kinase)
- TUBB3 (tubulin beta 3 class III)
- CTNNB1 (catenin beta 1)
- BTK (Bruton tyrosine kinase)
- SMAD2 (SMAD family member 2)
- RAD51C (RAD51 paralog C)
- DPYD (dihydropyrimidine dehydrogenase)
- MAP3K1 (mitogen-activated protein kinase kinase kinase 1)
- MSH2 (mutS homolog 2)
- KMT2B (lysine methyltransferase 2B)
- CYP2A6 (cytochrome P450 family 2 subfamily A member 6)
- NTRK1 (neurotrophic receptor tyrosine kinase 1)
- IGF1R (insulin like growth factor 1 receptor)
- TP53 (tumor protein p53)
- AR (androgen receptor)
- PKHD1 (PKHD1 ciliary IPT domain containing fibrocystin/polyductin)
- PIK3CA (phosphatidylinositol-4,5-bisphosphate 3-kinase catalytic subunit alpha)
- FANCD2 (FA complementation group D2)
- FBXW7 (F-box and WD repeat domain containing 7)
- ESR1 (estrogen receptor 1)
- ERCC5 (ERCC excision repair 5, endonuclease)
- FAT1 (FAT atypical cadherin 1)
- RAD50 (RAD50 double strand break repair protein)
- FGFR1 (fibroblast growth factor receptor 1)
- CYP2A7 (cytochrome P450 family 2 subfamily A member 7)
- BMPR1A (bone morphogenetic protein receptor type 1A)
- LRP1B (LDL receptor related protein 1B)
- ERCC4 (ERCC excision repair 4, endonuclease catalytic subunit)
- TGFBR2 (transforming growth factor beta receptor 2)
- ERBB4 (erb-b2 receptor tyrosine kinase 4)
- BRCA1 (BRCA1 DNA repair associated)
- FGFR3 (fibroblast growth factor receptor 3)
- RAF1 (Raf-1 proto-oncogene, serine/threonine kinase)
- ATM (ATM serine/threonine kinase)
- ERBIN (erbb2 interacting protein)
- CRKL (CRK like proto-oncogene, adaptor protein)
- PDGFRA (platelet derived growth factor receptor alpha)
